# prenyltransferase activity

Organism: Dictyostelium discoideum
Source: Gene Ontology annotations
Aspect: molecular function
Evidence codes: IBA biological aspect of ancestor; IEA electronic annotation

Catalysis of the transfer of a prenyl group from one compound (donor) to another (acceptor).

Genes annotated directly: enables, IEA (6):
DDB_G0278823, ggps1, fps, DDB_G0268742, DDB_G0287077, coq2

Genes annotated directly: enables, IEA; IBA (6):
coq1, DDB_G0287509, DDB_G0269330, DDB_G0275791, DDB_G0295777, DDB_G0292976

Further genes annotated to more specific terms (9):
cox10, DDB_G0269726, DDB_G0271830, DDB_G0291436, fdfT, fntA, fntB, rabggta, rabggtb

Identifier: GO:0004659
Parent terms: is a transferase activity, transferring alkyl or aryl (other than methyl) groups
Child terms with annotated genes: protein prenyltransferase activity (6); 4-hydroxybenzoate polyprenyltransferase activity (1); protoheme IX farnesyltransferase activity (1); squalene synthase [NAD(P)H] activity (1); prenyl diphosphate synthase activity (7); menadiol geranylgeranyltransferase activity (1)
